# PMC7061489-NIHMS1529571-supplement-1529571 Supp Tab2.xlsx-stomach DEGs down-Unnamed 1

Organism: Homo sapiens
Source: Enrichr library Rummagene signatures
Set type: gene sets mined from supplementary tables of open-access papers
Resource: https://rummagene.com/

Labelled down (13):
- HLA-DOB (major histocompatibility complex, class II, DO beta)
- VTN (vitronectin)
- GAST (gastrin)
- LY6K (lymphocyte antigen 6 family member K)
- RNASET2 (ribonuclease T2)
- POU2AF1 (POU class 2 homeobox associating factor 1)
- GHRL (ghrelin and obestatin prepropeptide)
- CLDN5 (claudin 5)
- MUC4 (mucin 4, cell surface associated)
- KIRREL2 (kirre like nephrin family adhesion molecule 2)
- PCSK2 (proprotein convertase subtilisin/kexin type 2)
- KLK1 (kallikrein 1)
- SST (somatostatin)

Study: PMC7061489
